Organism: Homo sapiens
Source: Harmonizome dataset Pathway Commons Protein-Protein Interactions
Set type: interacting protein
Association: protein-protein associations from low-throughput or high-throughput protein-protein interaction data
Measurement: association by data aggregation

Genes (329):
FOSL2, XKRX, CFAP91, TDG, PSMD2, KALRN, SHANK2, UBTF, ZNF703, SGO2, MYO18A, SDF4, POP4, OBSCN, PLOD2, SAMD9L, PLA2G4A, ZBTB18, NUP98, H3-3A, ELFN1, CNOT4, PPIP5K2, HOXB5, CCM2L,
PHF6, GEMIN5, AHNAK2, PRRC2A, RBFA, RALGAPA1, CNOT11, NFIL3, H1-1, ZNF106, ST6GALNAC6, MRPL14, TBL2, NCOR1, PRKAR1B, ADAMTS20, SUMO1, RAD50, HIRA, XYLT1, MCM4, MTRF1, DYNLRB1, ACACA, ZNF586,
DENND6B, ZC3H18, EXOSC1, GABRR1, H2AC4, CDC42EP1, DHX58, ZNF740, MFHAS1, MAGI1, OTUD4, PDHA2, DPM1, MAX, CALCOCO2, RFX7, FRMD6, BRWD1, SUPT16H, LGALS7B, RPL26L1, FN1, LCN12, NPTX2, CNTN5,
KIAA0319, TEX2, CDC26, TRPM1, ZFHX3, FERMT3, LIMS1, MRTFB, ERP44, H2AZ1, MATN4, SRF, WDFY3, TRRAP, H2BC14, DNAH8, BAHCC1, FANCM, PGD, NRDC, ABCB1, RRP1B, ACACB, RUNX2, NCOR2,
ATP6V1D, TPH1, FAF2, RPS16, PFDN2, NPC1L1, MUC5AC, MAP7D1, DYNC1LI1, SMARCA5, CTR9, RBM39, JUN, SUCLG2, GFPT1, CSMD2, SMYD4, BRD10, MAP3K1, TUBB6, SIPA1L3, DDX51, TNR, LGALS1, CFL1,
ATM, HNRNPC, QPCTL, ABCA1, MIB1, ATP5F1C, CKAP4, TRAK1, ARID5B, CDV3, PTBP1, MYC, INSM1, PCBP2, FASTKD1, SUMO2, SEC11C, BUB1, TPP1, POLG, ZNF354B, KIF20B, HSPB1, KANK2, LRP1B,
RBM10, AJAP1, PSMC1, RPS21, CPSF2, RPS27L, AGK, RPP30, BICRA, GSK3B, MAGEB10, WIPF1, ARG1, IMMT, ATP5PO, CACNA1G, KARS1, PADI2, UQCRFS1, DNAJB12, FLNA, TMEM131L, SBNO2, ACTC1, ADNP,
TNPO1, YAF2, ZZEF1, PALD1, C4A, DUSP15, TNFRSF18, TUBB3, USP48, PPA2, RAB11FIP5, DIP2B, AGPAT1, SHE, ITGAL, PDS5B, FOXC2, UBC, KDM3A, SLC25A10, MIDEAS, CHAF1B, CLSTN1, EPC1, SPATA31H1,
PHF20, KLF10, SERPINH1, ZC3H7B, ANLN, ERBIN, TRABD2A, DIAPH1, SACS, RRM1, ALPK3, NOMO2, DDX47, GPR158, SETX, AHNAK, RAG1, FAM117B, KMT2A, IL1B, RBFOX2, MCTP2, LUZP1, CTBP1, SMTN,
POLR3A, NPR1, UBE2I, CYBA, TUFM, TMPRSS11A, PPP2R3B, ZBTB40, ETV3, UBA1, MCF2L2, USP36, CLEC11A, ABRA, NAIP, SNX19, EHHADH, TAF2, NAV3, ABCA9, ACTB, USP10, AIFM2, PSMA3, MUC3A,
SH3RF1, FRMPD4, BPTF, HOXA10, HK1, SMAD3, HSD17B4, DENND3, CBFB, KCNG3, CENPV, PLEKHH1, GTF3C4, RIMS2, MYOCD, CDK5RAP2, LOX, TENM2, IL16, TUBA4A, PML, CYP2U1, HCFC2, AP4B1, DACT1,
FZD10, ARID4B, PDLIM4, CAVIN3, SDHA, PRG4, TRAP1, CROCC, CEP170, PKM, MAST4, NCOA3, SUCLG1, CDK2, RPRD2, OPHN1, PRR11, SYNE1, MAPK1, MAP1A, SQOR, MRGBP, ETV6, DIRAS2, MED12L,
CSF1, SMC6, ZNF541, MYO1D, LBX2, SNRPD2, IGF2BP2, PREX2, MVP, CEP55, SMARCA4, KIF12, FZR1, MAP3K5, EP400, ARFGAP1, SSRP1, RPS2, TXN, PITX2, MAPK3, DDX24, SNRPF, CALD1, MAP3K7,
UBA52, HADHB, RUNX1, TNS2

Gene set: MKL1
megakaryoblastic leukemia (translocation) 1. The protein encoded by this gene interacts with the transcription factor myocardin, a key regulator of smooth muscle cell differentiation. The encoded protein is predominantly nuclear and may help transduce signals from the cytoskeleton to the nucleus. This gene is involved in a specific translocation event that creates a fusion of this gene and the RNA-binding motif protein-15 gene. This translocation has been associated with acute megakaryocytic leukemia. Alternative splicing results in multiple transcript variants. [provided by RefSeq, Sep 2013] (NCBI Entrez Gene Database, 57591)
Link: http://www.ncbi.nlm.nih.gov/gene/57591
